microRNA set: BRD8
Species: Homo sapiens
Database: miEAA, miRTarBase mature

microRNAs (3):
hsa-miR-26b-5p, hsa-miR-92b-3p, hsa-miR-24-3p
